box C/D snoRNP assembly
Xenopus tropicalis, Gene Ontology annotations

The aggregation, arrangement and bonding together of proteins and a box C/D snoRNA to form a box C/D small nucleolar ribonucleoprotein (snoRNP) complex.

Identifier: GO:0000492
Synonyms: box C/D small nucleolar ribonucleoprotein complex assembly
Parent terms: is a small nucleolar ribonucleoprotein complex assembly
Aspect: biological process
Evidence codes: IBA biological aspect of ancestor; IEA electronic annotation

Genes annotated directly (1):
- nopchap1 (NOP protein chaperone 1): acts upstream of or within, IEA | involved in, IBA

Genes annotated directly: involved in, IBA (6):
- znhit6 (zinc finger, HIT-type containing 6)
- ruvbl2 (RuvB like AAA ATPase 2)
- ruvbl1 (RuvB like AAA ATPase 1)
- nufip1 (nuclear FMR1 interacting protein 1)
- pih1d2 (PIH1 domain containing 2)
- pih1d1 (PIH1 domain containing 1)
